# Wolff-Parkinson-White syndrome

Organism: Homo sapiens
Source: Enrichr library Rare Diseases AutoRIF Gene Lists
Set type: genes associated with a disease
Resource: https://amp.pharm.mssm.edu/geneshot/

Genes (153):
MALL, COX7B, TNF, PVR, NDUFB11, CTNNB1, CSK, AFM, JAG1, TTPA, BAX, CLC, DAPK2, DDT, DUT, VIT, G6PD, COIL, KCNH2, ACE, PAM, KCNQ1, TWIST1, KY, OSCAR,
SRR, BAD, PYGM, VWF, AFP, SCN5A, TIMELESS, APCS, HCCS, PLN, HP, SCD, AMN, CCL13, NMS, C3, PRKAB1, ADORA1, NOTO, ANK2, TF, PRKAB2, POMC, CACNA2D1, MSN,
PRKN, C6, ESD, POSTN, TG, PRKAG2, CBS, MPI, LPL, NKX2-5, CAST, MMP2, CARM1, CAD, TBX3, ERAS, RIOX2, GAL, PTS, PRKAA1, FABP3, LARS1, RAN, CIC, LAT,
MPG, TRIO, ECD, RANGRF, PRKAA2, PAEP, MAP3K7, PGAM2, MAL, APC, POLE, DMD, BOLL, GYS1, REN, PRKAG1, UTS2R, AP2A2, PTX3, F2, NAV1, LUM, KARS1, MYH7, LAMP2,
TGFB1, AASS, PKP2, STK11, MANEA, UBC, DAP, NODAL, DISC1, MAF, BMP2, DAO, HLA-A, MARS1, CTNS, ATR, ITCH, MSC, INA, NAPA, ATM, VEGFA, PGC, BID, PTPA,
MYH6, CHIA, ICAM1, ABO, MVP, ASL, CRP, YARS1, AGA, RHO, PRKAG3, IDE, TMEM70, TANK, FKTN, SMAD1, LMNA, TBX2, EMB, ELL, PRMT6, SARAF, KCNE1, KCNE2, ARC,
HLA-B, PRMT1, MME
